NONHSAG048962
Homo sapiens, miEAA, NPInter precursor

microRNAs (7):
hsa-mir-107, hsa-mir-222, hsa-mir-32, hsa-mir-421, hsa-mir-6807, hsa-mir-99a, hsa-mir-99b
